Organism: Homo sapiens
Source: MSigDB 2026.2.Hs, Human Phenotype Ontology

Members (222):
ACD, ACP5, ACTB, ADA, ADA2, AFG2A, AGL, AICDA, AK2, ALG1, AMN, ANTXR2, AP3D1, ARPC5, ARVCF, ATM, ATRX, BCL10, BCL11B, BCR, BLNK, BRAF, BTK, BUB1B, CACHD1,
CACNA1C, CARD11, CARD9, CCDC47, CD19, CD247, CD28, CD3D, CD3E, CD3G, CD40, CD40LG, CD79A, CD79B, CDC42, CDCA7, CDH23, CHD1, CHD7, COMT, CORO1A, CPLX1, CR2, CREBBP, CRKL,
CTBP1, CTC1, CTLA4, CTPS1, CUBN, CUL4B, CYBA, CYBB, DCLRE1B, DCLRE1C, DIAPH1, DKC1, DNAJC21, DNMT3B, DOCK2, DPP9, EFL1, EP300, EPG5, EXTL3, FCGR3A, FGFRL1, FOXN1, FRAS1, GATA2,
GP1BB, GUK1, HELLS, HIRA, HYOU1, ICOS, ICOSLG, IFNGR1, IFNGR2, IGHM, IGLL1, IKBKB, IKBKG, IKZF1, IKZF2, IL12B, IL12RB1, IL21R, IL2RA, IL2RB, IL2RG, IL7R, IRAK4, IRF2BP2, IRF7,
IRF8, ISG15, ITPR3, IVNS1ABP, JAK3, JMJD1C, KNSTRN, LAMTOR2, LAT, LCK, LCP2, LETM1, LIG4, LMNB2, LRBA, LRRC8A, LYST, MAGT1, MALT1, MAN2B1, MAN2B2, MAPK1, MBTPS2, MCM10, MEIS2,
MGAT2, MLPH, MMUT, MS4A1, MTHFD1, MYC, MYD88, NCF1, NCF2, NFE2L2, NFKB1, NFKB2, NHEJ1, NHP2, NOP10, NPM1, NR3C1, NSD2, NUDCD3, ORAI1, OTULIN, PARN, PGM3, PI4KA, PIK3CD,
PIK3R1, PNP, POGZ, POLD3, POLE, PRKDC, PRPS1, PSMB10, PSTPIP1, PTCRA, PTEN, RAB27A, RAC2, RAG1, RAG2, RBCK1, RMRP, RNF168, RNF31, RNU6ATAC, RREB1, RTEL1, SBDS, SEC24C, SEL1L,
SH2D1A, SIK3, SKIC2, SKIC3, SLC19A1, SLC46A1, SMARCAL1, SP110, SPI1, SPINK5, STAT1, STIM1, STK4, TBCE, TBK1, TBX1, TCF3, TERC, TERT, TFRC, TICAM1, TINF2, TLR3, TNFRSF13B, TNFRSF13C,
TNFRSF1B, TNFRSF4, TOP2B, TP53, TRAF3, TTC7A, TYK2, TYMS, UFD1, UHRF1, UNC119, UNC93B1, UNG, USB1, USP48, USP8, WAS, WRAP53, XIAP, XRCC4, ZBTB24, ZNF699

Gene set: HP_IMMUNODEFICIENCY
Immunodeficiency. Failure of the immune system to protect the body adequately from infection, due to the absence or insufficiency of some component process or substance. [PMID:20042227]
Exact source: HP:0002721
